Organism: Candidozyma auris
Source: Gene Ontology annotations
Aspect: biological process
Evidence codes: IEA electronic annotation

Genes annotated directly (3):
- B9J08_001868: acts upstream of or within, IEA
- B9J08_002322: acts upstream of or within, IEA
- B9J08_002829: acts upstream of or within, IEA

GO term: mitotic cytokinesis checkpoint signaling
A signaling process that contributes to a mitotic cell cycle checkpoint that detects a defect in cytokinesis and prevents further rounds of nuclear division until cytokinesis is completed.
Identifier: GO:0044878
Synonyms: mitotic cytokinesis checkpoint; signal transduction involved in mitotic cytokinesis checkpoint; signaling pathway involved in mitotic cytokinesis checkpoint; signalling cascade involved in mitotic cytokinesis checkpoint
Parent terms: is a mitotic cell cycle checkpoint signaling; is a negative regulation of G2/M transition of mitotic cell cycle
